C1q Deficiency
Homo sapiens, Rat Genome Database disease ontology annotations

Identifier: DOID:9007516
Synonyms: C1QD; Complement Component C1q Deficiency
Parent terms: is a glomerulonephritis; is a primary immunodeficiency disease; is a Skin Abnormalities; is a systemic lupus erythematosus
Child terms with annotated genes: C1q Deficiency 1 (2); C1q Deficiency 2 (1); C1q Deficiency 3 (1)
Evidence codes: IAGP association of genotype and phenotype

Genes annotated directly (3):
- C1QA (complement C1q A chain): IAGP from ClinVar; IAGP from ClinVar PMID:21654842; IAGP from ClinVar PMID:28492532
- C1QB (complement C1q B chain): IAGP from ClinVar PMID:17513176
- C1QC (complement C1q C chain): IAGP from ClinVar PMID:20635792; IAGP from ClinVar PMID:25741868; IAGP from ClinVar PMID:28082982
